# chromosome passenger complex

Organism: Canis lupus familiaris
Source: Gene Ontology annotations
Aspect: cellular component
Evidence codes: IBA biological aspect of ancestor; IEA electronic annotation; ISS sequence or structural similarity

A eukaryotically conserved protein complex that localizes to kinetochores in early mitosis, the spindle mid-zone in anaphase B and to the telophase midbody. It has been proposed that the passenger complex coordinates various events based on its location to different structures during the course of mitosis. Complex members include the BIR-domain-containing protein Survivin, Aurora kinase, INCENP and Borealin.

Genes annotated directly (3):
- BIRC5 (baculoviral IAP repeat containing 5): part of, ISS; IBA
- CDCA8 (cell division cycle associated 8): part of, IBA; IEA
- INCENP (inner centromere protein): part of, IBA; IEA

Genes annotated directly: part of, IBA (6):
- AFMID (arylformamidase)
- AURKA (aurora kinase A)
- AURKB (aurora kinase B)
- AURKC (aurora kinase C)
- LOC100684434 (aurora kinase A-like)
- LOC119867156 (aurora kinase B-like)

Identifier: GO:0032133
Synonyms: chromosomal passenger complex; CPC complex
Parent terms: is a microtubule associated complex
